# Autoimmune Lymphoproliferative Syndrome, Type IA

Organism: Homo sapiens
Source: Rat Genome Database disease ontology annotations
Evidence codes: IAGP association of genotype and phenotype

Genes annotated directly (1):
- FAS (Fas cell surface death receptor): IAGP from ClinVar; IAGP from ClinVar PMID:10090885; IAGP from ClinVar PMID:10515860; 3 more

Identifier: DOID:9005144
Synonyms: ALPS1A; Autoimmune lymphoproliferative syndrome, type 1a
Parent terms: is a autoimmune lymphoproliferative syndrome
